2-((((2-chloroethyl)nitrosoamino)carbonyl)amino)propanamide
Homo sapiens, Harmonizome dataset CTD Gene-Chemical Interactions

Link: http://ctdbase.org/detail.go?type=chem&acc=C044565
Set type: chemical
Association: gene-chemical associations by manual literature curation
Measurement: association by literature curation

Genes (9):
CCND1, TP53, CDKN1A, MGMT, WEE1, PARP1, CASP7, CASP3, CDK1
